microRNA set: chr1 110650030 110650632
Species: Gallus gallus
Database: miEAA, miRBase Cluster precursor

microRNAs (2):
gga-mir-221, gga-mir-222a
